GO term: development of primary sexual characteristics
Species: Sus scrofa
Database: Gene Ontology annotations
Description: The process whose specific outcome is the progression of the primary sexual characteristics over time, from their formation to the mature structures. The primary sexual characteristics are the testes in males and the ovaries in females and they develop in response to sex hormone secretion.
Identifier: GO:0045137
Parent terms: is a developmental process involved in reproduction; part of multicellular organism development; part of sex differentiation
Child terms with annotated genes: gonad development (80); development of primary female sexual characteristics (31); development of primary male sexual characteristics (54)
Aspect: biological process
Evidence codes: IEA electronic annotation

Genes annotated directly (1):
- CBX2 (chromobox 2): involved in, IEA

Further genes annotated to more specific terms (81):
- HYAL3 (hyaluronidase 3)
- FSHB (follicle stimulating hormone subunit beta)
- NKX3-1 (NK3 homeobox 1)
- A0A287AJR1
- F1RJL7
- A0A8W4FPD2
- LOC100049687
- LOC403333 (cytochrome P450 family 19 subfamily A member 1)
- GATA4 (GATA binding protein 4)
- F1S4A3
- QSOX2 (quiescin sulfhydryl oxidase 2)
- EIF2B5 (eukaryotic translation initiation factor 2B subunit epsilon)
- C1H18orf63 (chromosome 1 C18orf63 homolog)
- TNFAIP6 (TNF alpha induced protein 6)
- AR (androgen receptor)
- DNAAF11 (dynein axonemal assembly factor 11)
- ADAM3A
- TFAP2C (transcription factor AP-2 gamma)
- LHCGR (luteinizing hormone/choriogonadotropin receptor)
- KITLG (KIT ligand)
- LHB (luteinizing hormone subunit beta)
- WT1 (WT1 transcription factor)
- CYP19A1 (cytochrome P450 family 19 subfamily A member 1)
- LRP2 (LDL receptor related protein 2)
- FGF9 (fibroblast growth factor 9)
- GATA6 (GATA binding protein 6)
- KIT (KIT proto-oncogene, receptor tyrosine kinase)
- NR5A1 (nuclear receptor subfamily 5 group A member 1)
- NPR2 (natriuretic peptide receptor 2)
- SOX9 (SRY-box transcription factor 9)
- ADAM21 (ADAM metallopeptidase domain 21)
- IRX5 (iroquois homeobox 5)
- CCDC182 (coiled-coil domain containing 182)
- LOC110258345 (disintegrin and metalloproteinase domain-containing protein 20-like)
- GATA1 (GATA binding protein 1)
- REN (renin)
- NPPC (natriuretic peptide C)
- GJA1 (gap junction protein alpha 1)
- WNT2B (Wnt family member 2B)
- AMH (anti-Mullerian hormone)
- DMRT1 (doublesex and mab-3 related transcription factor 1)
- FOXL2 (forkhead box L2)
- CYP19A2 (cytochrome P450 19A2)
- GATA3 (GATA binding protein 3)
- ZNF830 (zinc finger protein 830)
- FSHR (follicle stimulating hormone receptor)
- NRIP1 (nuclear receptor interacting protein 1)
- NR0B1 (nuclear receptor subfamily 0 group B member 1)
- SOD1 (superoxide dismutase 1)
- A0A5G2RK49
- NANOG (Nanog homeobox)
- SLIT3 (slit guidance ligand 3)
- SRD5A1 (steroid 5 alpha-reductase 1)
- ADAM30 (ADAM metallopeptidase domain 30)
- ADAM20 (ADAM metallopeptidase domain 20)
- LHFPL2 (LHFPL tetraspan subfamily member 2)
- EIF2B2 (eukaryotic translation initiation factor 2B subunit beta)
- A0A287BNZ6
- ACE (angiotensin I converting enzyme)
- STAT5A (signal transducer and activator of transcription 5A)
- NUP107 (nucleoporin 107)
- HMGB2 (high mobility group box 2)
- RARA (retinoic acid receptor alpha)
- NR2F2 (nuclear receptor subfamily 2 group F member 2)
- LOC110256875
- BMPR1B (bone morphogenetic protein receptor type 1B)
- SIX4 (SIX homeobox 4)
- ADAM29 (ADAM metallopeptidase domain 29)
- A0A287AE08
- INHBA (inhibin subunit beta A)
- MAMLD1 (mastermind like domain containing 1)
- WNT5A (Wnt family member 5A)
- SRD5A2 (steroid 5 alpha-reductase 2)
- SLIT2 (slit guidance ligand 2)
- I3L6Z4
- ADAM32 (ADAM metallopeptidase domain 32)
- A0A4X1THN6
- ADAM18 (ADAM metallopeptidase domain 18)
- STAT5B (signal transducer and activator of transcription 5B)
- A0A5G2QTR7
- ING2 (inhibitor of growth family member 2)
